GO term: L-ascorbic acid binding
Species: Gallus gallus
Database: Gene Ontology annotations
Description: Binding to L-ascorbic acid, (2R)-2-[(1S)-1,2-dihydroxyethyl]-4-hydroxy-5-oxo-2,5-dihydrofuran-3-olate; L-ascorbic acid is vitamin C and has co-factor and anti-oxidant activities in many species.
Identifier: GO:0031418
Synonyms: L-ascorbate binding; vitamin C binding
Parent terms: is a vitamin binding; is a carboxylic acid binding; is a monosaccharide binding; is a heterocyclic compound binding
Aspect: molecular function
Evidence codes: IEA electronic annotation

Genes annotated directly: enables, IEA (15):
A0A8V1AGA3 EGLN1 EGLN3 OGFOD1 OGFOD2 P3H1 P3H2 P3H3 P4HA1 P4HA2 P4HA3 P4HTM PHYH PLOD1 PLOD2
